Organism: Homo sapiens
Source: Orphanet rare diseases and associated genes

Associated genes (1):
- CHCHD10 (coiled-coil-helix-coiled-coil-helix domain containing 10): disease-causing germline mutation(s), PMID:25428574

Disease: Lower motor neuron syndrome with late-adult onset
A rare, genetic, motor neuron disease characterized by slowly progressive, predominantly proximal, muscular weakness and atrophy which typically manifests with muscle cramps, fasciculations, decreased/absent deep tendon reflexes, hand tremor, and elevated serum creatine kinase at onset and later associates with reduced walking ability and impaired vibration sensation.
Identifier: ORPHA:276435
Parent terms: is a Autosomal dominant proximal spinal muscular atrophy
